Gene set: fibroblast growth factor binding
Species: Homo sapiens
Database: Harmonizome dataset GO Molecular Function Annotations 2023
Description: Interacting selectively and non-covalently with a fibroblast growth factor. (Gene Ontology, GO_0017134)
Link: http://amigo.geneontology.org/amigo/term/GO:0017134
Set type: molecular function
Association: gene-molecular function associations from curated gene annotations
Measurement: association by literature curation

Genes (21):
API5, FGFRL1, CXCL13, KLB, FGFR3, THBS1, RPS19, FGFR2, GLG1, FGFR4, SCN5A, CEP57, KL, RPS2, FGFBP3, FGFR1, FIBP, ITGAV, S100A13, GPC1, ITGB3
